Organism: Mus musculus
Source: Enrichr library MGI Mammalian Phenotype 2017
Set type: genes associated with a phenotype

Genes (67):
- Adra1b (adrenergic receptor, alpha 1b)
- Tnnt2 (troponin T2, cardiac)
- F2r (coagulation factor II thrombin receptor)
- Slc39a4 (solute carrier family 39 (zinc transporter), member 4)
- Leprotl1 (leptin receptor overlapping transcript-like 1)
- THUMPD3-AS1
- Myh6 (myosin, heavy polypeptide 6, cardiac muscle, alpha)
- Agtr2 (angiotensin II receptor, type 2)
- Gata5 (GATA binding protein 5)
- Rnf144b (ring finger protein 144B)
- Aars2 (alanyl-tRNA synthetase 2, mitochondrial)
- Hexim1 (hexamethylene bis-acetamide inducible 1)
- Dsp (desmoplakin)
- Efna1 (ephrin A1)
- Scube3 (signal peptide, CUB domain, EGF-like 3)
- Rbm20 (RNA binding motif protein 20)
- Cxadr (coxsackie virus and adenovirus receptor)
- Ryr2 (ryanodine receptor 2, cardiac)
- Klf3 (Kruppel-like transcription factor 3 (basic))
- Retreg3 (reticulophagy regulator family member 3)
- Il18 (interleukin 18)
- Trim54 (tripartite motif-containing 54)
- Agtr1a (angiotensin II receptor, type 1a)
- Pard3b (par-3 family cell polarity regulator beta)
- Raf1 (Raf1 proto-oncogene, serine/threonine kinase)
- Cib2 (calcium and integrin binding family member 2)
- Mir208a (microRNA 208a)
- Aldob (aldolase B, fructose-bisphosphate)
- Ttn (titin)
- Txnip (thioredoxin interacting protein)
- Opa3 (optic atrophy 3)
- Timp3 (tissue inhibitor of metalloproteinase 3)
- Tbx5 (T-box 5)
- Foxh1 (forkhead box H1)
- Jarid2 (jumonji and AT-rich interaction domain containing 2)
- Shc1 (src homology 2 domain-containing transforming protein C1)
- Zscan10 (zinc finger and SCAN domain containing 10)
- Akap12 (A kinase anchor protein 12)
- mt-Co1 (cytochrome c oxidase I, mitochondrial)
- Pla2g4a (phospholipase A2, group IVA (cytosolic, calcium-dependent))
- Prdm4 (PR domain containing 4)
- Nrxn1 (neurexin I)
- Ltbp4 (latent transforming growth factor beta binding protein 4)
- Ngf (nerve growth factor)
- INS
- Lmna (lamin A)
- Map3k1 (mitogen-activated protein kinase kinase kinase 1)
- CCL13
- Hand2 (heart and neural crest derivatives expressed 2)
- Fdx1 (ferredoxin 1)
- Ywhae (tyrosine 3-monooxygenase/tryptophan 5-monooxygenase activation protein, epsilon polypeptide)
- Dnase1l2 (deoxyribonuclease 1-like 2)
- Greb1 (gene regulated by estrogen in breast cancer protein)
- Mybpc3 (myosin binding protein C, cardiac)
- Sod2 (superoxide dismutase 2, mitochondrial)
- Klhl29 (kelch-like 29)
- Mylk3 (myosin light chain kinase 3)
- Hace1 (HECT domain and ankyrin repeat containing, E3 ubiquitin protein ligase 1)
- Adh5 (alcohol dehydrogenase 5 (class III), chi polypeptide)
- Fgf16 (fibroblast growth factor 16)
- Daam1 (dishevelled associated activator of morphogenesis 1)
- Xirp2 (xin actin-binding repeat containing 2)
- Nos3 (nitric oxide synthase 3, endothelial cell)
- Fbn1 (fibrillin 1)
- Sos1 (SOS Ras/Rac guanine nucleotide exchange factor 1)
- Kcnn4 (potassium intermediate/small conductance calcium-activated channel, subfamily N, member 4)
- Pdgfrb (platelet derived growth factor receptor, beta polypeptide)

Set: MP:0003921 abnormal heart left ventricle morphology
